Organism: Bos taurus
Source: Gene Ontology annotations
Aspect: molecular function
Evidence codes: IEA electronic annotation; IMP mutant phenotype; ISS sequence or structural similarity

Genes annotated directly (2):
- SLC19A1 (solute carrier family 19 member 1): enables, IMP (occurs in retinal pigment epithelial cell) PMID:10787414; IEA
- SLC46A1 (solute carrier family 46 member 1): enables, ISS; IEA

GO term: folic acid transmembrane transporter activity
Enables the transfer of folic acid (pteroylglutamic acid) from one side of a membrane to the other. Folic acid is widely distributed as a member of the vitamin B complex and is essential for the synthesis of purine and pyrimidines.
Identifier: GO:0008517
Synonyms: folate transmembrane transporter activity; folate transporter activity; vitamin B9 transporter activity; vitamin M transporter activity
Parent terms: is a dicarboxylic acid transmembrane transporter activity; is a modified amino acid transmembrane transporter activity; is a vitamin transmembrane transporter activity
Child terms with annotated genes: folate:monoatomic anion antiporter activity (1); folic acid:proton symporter activity (1)
